Relations of Homo sapiens BCAT2 in MSigDB transcription factor motif sets, through Pathway Commons

BCAT2 has its expression controlled by ELK1; GABPA; GABPB2; GTF2A1; GTF2A2; GTF3A; MAZ.